Phenotype: chemical compound accumulation: increased (fumarate(1-))
Species: Saccharomyces cerevisiae S288C
Database: Saccharomyces Genome Database phenotype annotations
Parent terms: is a chemical compound accumulation: increased

Genes whose perturbation gives this phenotype (1):
- CDC48 (AAA family ATPase CDC48): conditional, classical genetics, 2.1-fold increase in fumarate relative to wt PMID:36761826
